# Familial ventricular tachycardia

Organism: Homo sapiens
Source: Enrichr library Rare Diseases GeneRIF ARCHS4 Predictions
Set type: genes associated with a disease
Resource: https://www.ncbi.nlm.nih.gov/gene/about-generif

Genes (200):
ABLIM1, AC013461.1, ACO2, ACTA1, ACTN2, ADCY5, ADPRHL1, ADSS1, AGL, ALPK2, ALPK3, AMPD1, ANKRD1, ANKRD2, APOBEC2, ASB10, ASB11, ASB15, ASB2, ATP2A1, ATP2A2, C10orf71, CACNA1S, CAND2, CAP2,
CASQ1, CASQ2, CAVIN4, CH17-472G23.4, CKM, CKMT2, CLIC5, CMYA5, COQ8A, CORO6, COX6A2, CPT1B, CSRP3, CTNNA3, DCAF6, DES, DHRS7C, DUSP3, ENO3, FABP3, FBXO32, FBXO40, FHL1, FHL2, FHOD3,
FILIP1, FITM1, FXYD1, FYCO1, GOT1, GPD1L, HHATL, HRC, HSPB2-C11orf52, HSPB3, HSPB6, HSPB7, HSPB8, ITGA7, ITGB1BP2, JPH2, KIF13A, KIF1C, KLHL31, KLHL38, KLHL41, LAMA2, LDB3, LDHD, LMOD2,
LRRC14B, LRRC2, LRRC39, MAP4, MB, MFN2, MLIP, MYADML2, MYBPC1, MYBPC3, MYF6, MYH6, MYH7, MYH7B, MYL2, MYL3, MYL4, MYO18A, MYO18B, MYOCD, MYOM1, MYOM2, MYOM3, MYOT, MYOZ1,
MYOZ2, MYPN, MYZAP, NEBL, NEXN, NFE2L1, NMRK2, NPY6RP, NRAP, NT5C1A, OBSCN, OGDH, PACSIN3, PALM2AKAP2, PDE4DIP, PDLIM3, PDLIM5, PEBP4, PERM1, PFKM, PGAM2, PGM1, PGM5, PKP2, PLN,
PLPP7, POPDC1, POPDC2, PPP1R12B, PPP1R3A, PPP1R3C, PRKAA2, PRKACA, PROB1, PRSS42P, PRSS44P, PTP4A3, PYGM, RBM24, RHOQ, RP11-415I12.2, RP11-766F14.2, RPL3L, RPL7P3, RYR2, S100A1, SCN4A, SCN5A, SGCA, SGCG,
SH3BGR, SH3RF2, SHISA4, SLC25A4, SLC41A1, SLC4A3, SLC8A1, SLN, SMCO1, SMPX, SMTNL2, SMYD1, SNTA1, SORBS1, SORBS2, SPEG, SPHKAP, SRL, STYXL2, SVIL, SYNM, SYNPO, SYNPO2L, SYPL2, TACC2,
TCAP, TCEA3, TECRL, TMOD1, TNNC1, TNNI2, TNNI3, TNNI3K, TNNT1, TNNT2, TNNT3, TOM1L2, TPM2, TRDN, TRIM54, TRIM63, TTN, TXLNB, UBR3, UNC45B, USP13, WI2-1896O14.1, XIRP1, XIRP2, ZBTB47
